spermatogenic failure 46
Mus musculus, Alliance of Genome Resources disease annotations

A spermatogenic failure characterized by male infertility due to asthenoteratozoospermia with multiple morphologic abnormalities of the flagella and disorganization of the axonemal and periaxonemal structures that has material basis in homozygous or compound heterozygous mutation in the DNAH8 gene on chromosome 6p21.2.

Identifier: DOID:0112164
Synonyms: DNAH8-RELATED CONDITION; SPGF46
Parent terms: is a autosomal recessive disease; is a spermatogenic failure
Evidence codes: IEA electronic annotation; TAS traceable author statement

Associated genes (1):
- Dnah8 (dynein, axonemal, heavy chain 8): implicated, TAS (Dnah8<em1Osb>) PMID:32619401 | implicated via orthology, IEA based on DNAH8 (Hsa)
